mantle cell lymphoma
Homo sapiens, Harmonizome dataset DISEASES Text-mining Gene-Disease Association Evidence Scores

A B-cell lymphocytic neoplasm due to CD5 positive antigen-naive pregerminal center B-cell within the mantle zone that surrounds normal germinal center follicles. (Human Disease Ontology, DOID_0050746)

Set type: disease
Association: gene-disease associations from automated text-mining of biomedical literature
Measurement: association by text-mining

Genes (279):
CCND1, CD5, SOX11, SLC35B2, CD19, MTOR, BTK, BCL6, ATM, TP53, CCND2, CD22, IGHV5-51, CCND3, IGH, CD38, AKT1, CDKN2A, ROR1, CD79B, CD200, RGS13, BCL2L1, CD74, MOB3A,
CD40, CADM1, MOB3B, RCC1, JADE3, CDK4, ZNF280A, IGHV4-39, SETMAR, CFAP90, FXYD5, PIK3IP1, IGHV3-9, CXCR5, SKP1, BCL2, BAX, BCL2L11, TUBGCP3, SREK1, CD34, BCL10, PMAIP1, SOX12, ITGAE,
CIT, IGHV3-21, IGHV4-34, MDM2, EIF4EBP1, MNDA, TCL1A, HDGFL3, MIR17, IGHV3-64, SURF6, IGHV1-8, TBC1D9, TNFSF13B, PAX5, MALT1, TPX2, ADAMTS2, CDKN1B, TNFRSF13C, BCL3, PDE7B, BMI1, CD52, IGHV3-74,
PTPRJ, PAG1, CCDC50, CD40LG, AICDA, IRF4, ABCA6, DLEU2L, BIRC3, RB1, CDK9, CASP3, GPX7, SERPINI2, SYK, ARHGAP29, IGHV3-7, CDK7, ING1, CXCL13, PHLPP2, CTRL, CEACAM3, HDAC9, PIM2,
STAT3, SMUG1, EZH2, XPO1, SRP9, SRP9P1, IGLV3-19, VMAC, SLC29A1, OCIAD1, FCRL1, CD37, HYLS1, GPC5, EIF4E, FMOD, POLE2, CD7, TNFSF10, BIRC5, CRNN, MUM1, RASGRP1, CDKN1A, CD79A,
HSP90AA1, SLC29A2, RFC1, CD27, PAX2, MAD1L1, RAD51AP1, WIPF3, WNT3, ANXA5, ATP1B2, ALK, KPNA3, LTB, PARP1, CDC14A, CNR1, CCNG1, CERS6, ZFP64, NGDN, DLEU1, PCDH9, IBTK, CLPTM1L,
MIB1, HOXD8, SMARCC2, CENPF, CD33, BIK, CASP9, EIF4EBP2, XIAP, SEMG1, CD70, MIR96, SOX4, CCNH, TFDP2, SIGLEC10, SAFB, HACE1, CELSR1, CR1, NEBL, UCHL5, RANGAP1, MAP3K14, PSMA5,
H1-3, TUBA1C, CCNK, LYN, PRDM1, TUBA1B, TNFAIP3, FBXO5, B2M, KMT2B, NPW, CLLU1, AURKB, CRADD, BACH1, NOTCH2, NOTCH2NLA, SUZ12, AKAP1, CD160, CHEK1, OPTC, CD80, PRELP, NOTCH1,
FCRL4, CT45A1, PTEN, BCL11A, CD4, AKTIP, IGHV1-2, CDKN2C, NSD2, PRAME, APOBEC3B, IGKV1D-42, MYC, FAF1, UBR5, CD24, ERAP2, NCAM1, TNFSF9, CD44, ATG3, H2AX, TFDP1, RXRG, CDKN2B,
PRKACB, GNPDA1, RPS6KB1, GPRC5A, TEAD2, NUCLEOLIN, HRAS, KLF9, CDR2, USP14, IL4, CKS1B, HNRNPL, TNFAIP2, MKI67, ADGRL4, ARHGAP32, PPP2R1B, ITGAL, CASP8, CDK6, CSK, CENPC, MAP6, TNFRSF9,
SERPINA9, IGF2BP3, NR2F1, TNF, JAM3, CCNB1, HSPA5, MCM6, RRM2, AK5, NHERF2, TNFRSF14, GRB2, RFXANK, BCR, ATP5F1B, ACTB, CNTN6, FCER2, FLT1, UBA1, ALDOC, PRMT5, HDAC3, TUBGCP4,
SEPTIN1, ACTG1, LRP1B, GIMAP5
